Vascular fragility
Homo sapiens, DisGeNET, all sources

UMLS: C0854443
Class: Disease or Syndrome

Score below 0.1, mostly text-mined (6):
- FLI1 (Fli-1 proto-oncogene, ETS transcription factor)
- FLII (FLII actin remodeling protein)
- IGF1 (insulin like growth factor 1)
- IGF1R (insulin like growth factor 1 receptor)
- PKD1 (polycystin 1, transient receptor potential channel interacting)
- VEGFA (vascular endothelial growth factor A)
